# olfactory nerve development

Organism: Homo sapiens
Source: Gene Ontology annotations
Aspect: biological process
Evidence codes: IEA electronic annotation; ISS sequence or structural similarity

The process whose specific outcome is the progression of the olfactory nerve over time, from its formation to the mature structure. The olfactory nerve is a collection of sensory nerve rootlets that extend down from the olfactory bulb to the olfactory mucosa of the upper parts of the nasal cavity. This nerve conducts odor information to the brainstem.

Genes annotated directly (2):
- NTRK1 (neurotrophic receptor tyrosine kinase 1): involved in, IEA
- SALL1 (spalt like transcription factor 1): involved in, ISS

Further genes annotated to more specific terms (4):
- CNGB1 (cyclic nucleotide gated channel subunit beta 1)
- PLXNA3 (plexin A3)
- PLXNA1 (plexin A1)
- SLC24A4 (solute carrier family 24 member 4)

Identifier: GO:0021553
Synonyms: cranial nerve 1 development; cranial nerve I development
Parent terms: is a cranial nerve development
Child terms with annotated genes: olfactory nerve morphogenesis (2); olfactory nerve maturation (2)
